# vascular transport (GO:0010232)

Organism: Rattus norvegicus
Source: miEAA, GO Annotations indirect mature

microRNAs (1):
rno-miR-1-3p
